Set: trpc1
Organism: Homo sapiens
Source: Harmonizome dataset GeneRIF Biological Term Annotations
Set type: biological term
Association: gene-biological term associations from literature-supported statements describing functions of genes
Measurement: association by literature curation
transient receptor potential cation channel, subfamily C, member 1. The protein encoded by this gene is a membrane protein that can form a non-selective channel permeable to calcium and other cations. The encoded protein appears to be induced to form channels by a receptor tyrosine kinase-activated phosphatidylinositol second messenger system and also by depletion of intracellular calcium stores. Two transcript variants encoding different isoforms have been found for this gene. [provided by RefSeq, Oct 2011] (NCBI Entrez Gene Database, 7220)

Genes (33):
- AGT (angiotensinogen)
- AQP5 (aquaporin 5)
- ATP2A2 (ATPase sarcoplasmic/endoplasmic reticulum Ca2+ transporting 2)
- CAV1 (caveolin 1)
- EGFR (epidermal growth factor receptor)
- F2 (coagulation factor II, thrombin)
- F2R (coagulation factor II thrombin receptor)
- FKBP4 (FKBP prolyl isomerase 4)
- HNF4A (hepatocyte nuclear factor 4 alpha)
- ITPR1 (inositol 1,4,5-trisphosphate receptor type 1)
- ITPR3 (inositol 1,4,5-trisphosphate receptor type 3)
- KCNMA1 (potassium calcium-activated channel subfamily M alpha 1)
- LACRT (lacritin)
- MDFI (MyoD family inhibitor)
- NFKB1 (nuclear factor kappa B subunit 1)
- ORAI1 (ORAI calcium release-activated calcium modulator 1)
- ORAI2 (ORAI calcium release-activated calcium modulator 2)
- ORAI3 (ORAI calcium release-activated calcium modulator 3)
- PKD2 (polycystin 2, transient receptor potential cation channel)
- PRKCD (protein kinase C delta)
- RELA (RELA proto-oncogene, NF-kB subunit)
- RHOA (ras homolog family member A)
- STIM1 (stromal interaction molecule 1)
- STIM2 (stromal interaction molecule 2)
- TNFAIP3 (TNF alpha induced protein 3)
- TRPC1 (transient receptor potential cation channel subfamily C member 1)
- TRPC3 (transient receptor potential cation channel subfamily C member 3)
- TRPC4 (transient receptor potential cation channel subfamily C member 4)
- TRPC5 (transient receptor potential cation channel subfamily C member 5)
- TRPC7 (transient receptor potential cation channel subfamily C member 7)
- TRPV4 (transient receptor potential cation channel subfamily V member 4)
- TRPV6 (transient receptor potential cation channel subfamily V member 6)
- VEGFA (vascular endothelial growth factor A)
